Organism: Mus musculus
Source: RegNetwork

Targets (771):
Sbno1, Mbnl3, Parp8, Cdc27, Filip1l, Triap1, Fam220a, Ppargc1a, Msl1, Det1, Trim9, Zbtb47, S100a13, Ttc9, Lrp11, Dusp2, Alkbh5, Twf1, Snx25, Pan3, Lrat, Tal1, Asf1b, Dcun1d1, Fam219b,
Cfap58, Cnot6l, Mfap3l, Mtmr4, Zfp148, Ubn2, Phyhipl, Zbtb44, Atg7, Phactr4, Rubcn, Nfia, Il6st, Zfp697, Nol4, Mapk10, Larp4, Ankrd33b, Hsf2, Pxylp1, Fut4, Acbd5, Arhgef4, Taf9b, Tesk2,
Mier3, Gpr146, Zc3h6, Ypel2, Dcaf7, Usp46, Rbl1, Cfl2, Vegfa, Pomp, Kat6a, Upp2, Rnf216, Ngrn, Glce, Tob2, Wdr1, Smg7, Cpeb2, Lamp2, Ccnd1, C1galt1, Smndc1, Scn5a, Arid4b,
Synpr, Pak2, Dyrk2, Sucla2, Fyco1, Ccar2, Prrx1, Dynlt2b, Lyrm7, Znfx1, Mark1, Ino80d, Slc16a12, Tnfaip1, Snw1, Med13l, Atf6b, Asap1, Rhod, Fosl1, Pdc, Camk1g, Lin52, Rab22a, Lats2,
Gabpb1, Rab11fip5, Lhx6, Setbp1, Pcnx1, Slain2, Il4ra, Elk4, Tfap4, Zfx, Srsf10, Arhgef40, Inhbb, Marchf5, Hivep2, Neurod1, Fam13c, Slc4a8, Phf7, Snx30, Tardbp, Pou2f1, C87436, Taok2, Rnase2a,
Tlcd3a, Pard3, Ptpn21, Mims1, Procr, Clcn4, Zbtb18, Hnrnpul2, Zbtb41, Ear6, Tbc1d8b, Dnajc27, Eml6, Lama3, Kif26b, Lrp2, Irak2, Foxj2, E2f5, Elovl6, Ryr2, Ms4a13, Far2, Dnaja2, Prr16,
Relb, Tslp, Cacul1, Ube2q2, Elavl2, Zpld1, Rbbp7, Dazap2, Mkrn1, St3gal1, Lhx8, Ms4a4b, Napepld, Calm1, Hnrnph3, Jpt1, 4930519G04Rik, Zfp704, Slc6a9, Hddc3, Zbtb5, Dlx6, Lif, Wee1, Ip6k1,
Rps6ka1, Ssh3, Frzb, Camk2n1, Glod4, Aak1, Rapgefl1, Sdc1, Pus3, Ncoa7, Wdr37, Ube2r2, Hif1an, Abca1, Parp1, Arhgef17, Tmem248, Pcca, Zfp608, Nek9, Rragc, Txnip, Hells, Rpp30, Frmd4a,
Ppp1r9a, Phldb1, Ythdf3, Pip4k2a, Gpc6, Drd1, Parg, Mknk2, Fam168a, Mfn2, Map3k1, Ino80, Irf9, Zfp46, Pcdha10, Derl2, Sh3tc2, Fbxo10, Cyb561d1, Irf2bp2, Tmem33, Rgma, Ctxn3, Csmd3, Pfn2,
Pbx3, Csrp2, Zbtb9, Rictor, C9orf72, Phf6, Tox3, Ubr3, BC037034, Grhl2, Usp15, Synj2, Arid4a, Prkd1, Rtn4, Opcml, Mpc1, Ldoc1, Pvt1, Otud4, Capn13, Frmd5, Bclaf1, Nol7, Capza1,
Arnt2, Fndc3a, Lrp2bp, Terf2, Luc7l2, Eif4b, Trim66, Pttg1, Cavin3, Ube3a, BC013529, Tiam1, Arhgef3, Mmp24, St8sia3, Nr2c1, Epha2, Syde1, Kmt2c, Mink1, Slc6a15, Map3k11, Nrarp, Cdk19, Dnmt1,
Rassf2, Ss18l1, Exoc4, Slc25a27, Cep350, Zfp800, Wdr45, Adam9, Agr2, Hmbox1, Tanc2, Hp1bp3, Ubxn2b, Nfatc3, Cd226, Esr1, Klhl7, Neurod6, Cadm2, Vim, Taf12, Tmem176a, Sin3b, Zfp952, Smchd1,
Kbtbd8, Slc24a2, Zdhhc8, Pank3, Coq10b, Shc4, Mllt6, Rragd, Schip1, Pdcd1, Washc3, Tusc2, Ktn1, Rabgap1, Eloa, Snx8, Sfmbt2, Fancl, Atad2, Hlf, Agap2, Rnf40, Yod1, Lmo3, Ormdl3,
Tnfrsf12a, Dennd5b, Kremen1, Zic3, Hapstr1, Armc8, Pak3, C2cd2, Snrk, Clip4, Mefv, Pgbd5, Map1b, Rab11fip1, Zfp91, Snx12, Ulk1, Ube2w, Adamts18, Mylk, Srcin1, Metap1, Ubfd1, Atat1, Zfpm2,
Pcdhac1, Mapk9, Mnt, Mxd3, Zfhx4, Npas3, Uevld, Fbxl3, Zdhhc17, Reps2, Fgd4, Ccnd2, Bcl2l11, Agl, Osbpl5, Ralgapa1, Chmp4c, Crtc2, Zcchc24, Abhd16a, Ankrd52, Gnal, Snx5, Med12l, Hic2,
Scnn1g, Dhx40, Aebp2, Rb1cc1, Lefty2, Tmem260, Foxj3, Zfp518a, Fgf15, Nelfe, Ddias, Fam117a, Lrit1, Tmod2, Sar1b, Rnf38, Fam168b, Dcp2, Taok1, Ppp1r12b, Rbm33, Clic4, Arhgap24, Rgmb, Eppin,
Ptprd, Bcl6, Rorb, Tmub2, Zfta, Krt222, Sass6, Tnrc6b, Zfp827, Nbea, Trp53inp2, Ddah2, Prdm4, Nhsl3, Eri1, Wdr7, Cipc, Lcorl, Ostm1, Zbtb43, Llgl1, Cdk2, Shisa2, Zfp385a, Ubl7,
Ect2, Mex3a, Kif1b, Kpna2, Mrps25, Ppp3r1, Ptchd1, Rbbp6, Pik3r3, Trp63, Vldlr, Hsd3b4, Tle4, E2f7, Ssr1, Nr2f2, Prdm8, Zfp711, Col17a1, Crem, Nek11, Slc49a4, Rnps1, Rnf150, Olfml3,
Asxl2, Rsbn1l, Lefty1, Ralgds, Ezh1, Mcl1, Tac2, Cox18, AI987944, Ywhaz, Alx4, Pcdha9, Ccdc81, Cxadr, Cc2d1a, Eif4e2, Ube2b, Son, Nfya, Rgl1, Vezt, Mtmr3, Tox, Agfg2, Dcaf6,
Nsd3, Dmtf1, Mtus1, Tesk1, Vsx1, Ube2j1, Zbtb4, Bcl2a1a, Aktip, Itgb8, BC004004, Cmss1, Necap1, Nr2c2, Slc20a2, Nufip2, Crot, Slc40a1, Plagl2, Flt1, AW146154, Zbtb7a, Pramel25, Rad23b, Slc22a23,
H3f3a, Myl6b, Btg1, Efnb2, Rsbn1, Dgke, Adam22, Smim15, Ednrb, Upf1, Epc1, Mbnl2, Hdx, Med1, Rhov, Runx1, Hsd3b5, Nsmce2, Rc3h2, Cdkn1a, Zbtb11, Rab11a, Bloc1s5, Fndc3b, Neo1,
Tcp11l2, Kcna1, Dcc, Igf2bp1, Myt1l, Miso1, Ppp1r3e, Atp2c1, Ccdc7b, Iqsec1, Scn8a, Dock2, Tcf20, Bcl11a, Zmynd11, Kdm2a, E2f2, Polq, Rora, Tshz3, Ikzf2, Josd1, Fbxl4, Zfp362, Wnt9b,
Spop, Capzb, Vwc2, Usp24, Usp42, Phf2, Gpr63, Hip1, Kmt5b, Camta1, Tnks2, Stk38l, Tmem38b, Cirbp, Klhl14, Tet3, Zfp367, Tgfbr2, St8sia2, Emc3, Reep3, Lin28b, Tor1b, Dctn4, Rnf6,
Arhgap30, Itfg1, Rell1, Anapc16, Rnf20, Bcl11b, Jazf1, Arl4c, Pogk, Prdm16, Zfyve26, Mbd2, Mecp2, Fgd5, Scrt2, Lrp8, Abca5, Ankrd17, Golga1, Caprin2, Rpia, Plekha3, Ddx52, Trps1, Arhgef18,
Mtf1, Ssx2ip, Olig2, Zbtb37, Rtn1, Tapt1, Rasa2, Qser1, Dlg2, Akap6, Fmr1, Rock2, Pcdha11, Gm7334, Prim1, Tet2, Kmt2a, Kif3b, Pou6f1, Crk, Gigyf1, Ppp6c, Ago1, Bambi, Ttc39a,
Ankrd44, Mef2c, Skor1, Smad2, Lzic, Peak1, Zkscan1, Fbxo41, Bcl2a1b, Dpp8, Agps, Kdm1b, Pax6, Ccnj, Zfp68, Lbp, Trpv6, Asf1a, Ptpra, Acer3, Prrg1, Bcl2a1d, Tmem123, Ankrd13c, Zmpste24,
Dkk1, Znrf3, Hs2st1, Sik1, Rsrc2, Kat2b, Magi3, Armcx6, Rab6a, Ano6, Il25, Zfp661, Mef2a, Lclat1, Mga, Irf2, Srsf12, Arih1, Pramel26, Uap1, Csnk1g1, Mbnl1, Trp53inp1, Trir, Ralgps1,
Etv1, Zscan12, Zfp507, Sipa1l3, Slc2a4, Lrp4, Dpysl5, Cyria, Skida1, Ttc24, Rabep1, Clock, App, Mob1b, Ank2, Plekhm1, Rhoc, A230051N06Rik, Fbxo11, Zfp957, Ikbkg, Ankrd13b, Mxi1, Phlpp2, Elf4,
Foxf2, Cbx1, Kcnd2, Myrf, Marchf11, Lmx1a, Smarcc2, Trhde, Anapc5, F3, Ate1, Tmx1, Celf2, Btnl2, Pak5, Fgf10, Marchf8, Syap1, Rab38, Pcdhac2, Brms1l, Rab9b, Slc16a9, Hbp1, Abhd3,
Dpp3, Ddhd1, Crebrf, Tmem64, Oxr1, Unkl, Ash1l, Epha5, Exoc5, Retreg3, Arx, Lrrc72, Zdhhc9, Epha7, Map3k14, Slc35a1, Cnga2, Cyfip2, Enkd1, Cacnb3, Papola, Cdca7, Bahd1, Qtman, Lypd6,
Pkn2, Ltap1, Mmp23, Cpeb1, Zfp420, Unk, Mycn, Klhl18, Tiparp, Suv39h1, Ak2, Pdgfa, Nfib, Thoc7, Pcdha12, Olfm3, Atp2b2, Itgb4, Uchl1, 1810009A15Rik, Tnrc6c

Regulator: mmu-miR-302a-3p
